Disease: cerebellar hyplasia/atrophy, epilepsy, and global developmental delay
Species: Xenopus laevis
Database: Alliance of Genome Resources disease annotations
Description: A syndrome with a cerebellar malformation as a major feature characterized by cerebellar hypoplasia, bilateral retinal pigmentary changes, intellectual disability that can range from mild to moderate and pronounced language development delay. It presents with early developmental delay, central and peripheral non-progressive visual impairment or asymptomatic retinal changes, hypotonia, non-progressive ataxia and nystagmus.
Identifier: DOID:0070339
Synonyms: ISOLATED CEREBELLAR HYPOPLASIA/AGENESIS; OXR1-RELATED CONDITION
Parent terms: is a cerebellar hypoplasia; is a syndrome
Evidence codes: IEA electronic annotation

Associated genes (2):
- oxr1.L (oxidation resistance 1 L homeolog): implicated via orthology, IEA based on OXR1 (Hsa)
- oxr1.S (oxidation resistance 1 S homeolog): implicated via orthology, IEA based on OXR1 (Hsa)
